Curated Gene Ontology annotations of one organism
Evidence codes: IDA direct assay

rRNA N-glycosylase activity (molecular function, GO:0030598)
- RIPm (Ribosome-inactivating protein PMRIPm): enables, IDA PMID:10785398
- RIPt (Ribosome-inactivating protein PMRIPt): enables, IDA PMID:10785398

Organism: Polygonatum multiflorum
